# isopentenyl diphosphate biosynthetic process, mevalonate pathway

Organism: Candida dubliniensis CD36
Source: Gene Ontology annotations
Aspect: biological process
Evidence codes: IEA electronic annotation

The chemical reactions and pathways resulting in the formation of isopentenyl diphosphate, via the intermediate mevalonate. This pathway converts acetate, in the form of acetyl-CoA, to isopentenyl diphosphate (IPP), the fundamental unit in isoprenoid biosynthesis, through a series of mevalonate intermediates.

Genes annotated directly (2):
- HMG1 (hydroxymethylglutaryl-CoA reductase (NADPH)): acts upstream of or within, IEA
- MVD (diphosphomevalonate decarboxylase): acts upstream of or within, IEA

Identifier: GO:0019287
Synonyms: Ac-MVA pathway; acetate-mevalonate pathway; isopentenyl diphosphate anabolism, mevalonate pathway; isopentenyl diphosphate biosynthetic process via mevalonate; isopentenyl diphosphate formation, mevalonate pathway; isopentenyl diphosphate synthesis, mevalonate pathway
Parent terms: is a acetyl-CoA metabolic process; is a isopentenyl diphosphate biosynthetic process
